Relations of Homo sapiens CDK11B in curated interaction databases, through Pathway Commons

CDK11B interacts with ANAPC15 (BioGRID) [PMID 33961781]; ANKRD50 (BioGRID) [PMID 33961781]; AP2M1 (BioGRID) [PMID 21988832]; AP3D1 (BioGRID) [PMID 22939629]; AP4M1 (IntAct) [PMID 26496610]; ARK2N (BioGRID) [PMID 36736316]; ATXN1 (IntAct/BioGRID) [PMID 25959826]; BCLAF1 (BioGRID) [PMID 35831314]; BRD4 (BioGRID) [PMID 32416067]; BTNL9 (BioGRID) [PMID 33961781]; CASP1 (HPRD) [PMID 9632733]; CASP3 (HPRD) [PMID 9632733]; CASP8 (HPRD) [PMID 9632733]; CCND3 (BioGRID/HPRD) [PMID 12082095, 21988832]; CCNL1 (BioGRID) [PMID 33961781, 35831314]; CCNT1 (BioGRID) [PMID 24981860]; CCNT2 (BioGRID) [PMID 24981860]; CCT8L2 (BioGRID) [PMID 33961781]; CDC37 (IntAct/BioGRID) [PMID 15344906, 24189400, 33961781, 35271311]; CDC73 (BioGRID) [PMID 36736316]; CDK11A (BioGRID) [PMID 26186194]; CDK7 (IntAct/DIP/BioGRID) [PMID 16327805, 29568061]; CDK8 (IntAct/BioGRID/HPRD) [PMID 15175163, 29568061]; CEP170 (BioGRID) [PMID 36736316]; CFAP141 (BioGRID) [PMID 33961781].
CDK11B interacts with CHD4 (BioGRID) [PMID 28977666, 36736316]; CHEK2 (BioGRID) [PMID 23178491]; CIAO2A (BioGRID) [PMID 33961781]; CPLX1 (HPRD) [PMID 14623875]; CSNK2A1 (IntAct/BioGRID) [PMID 32707033, 33961781]; CSNK2A2 (IntAct/BioGRID) [PMID 23455922, 26186194, 26496610, 28514442, 32707033, 33961781]; CSNK2B (BioGRID) [PMID 33961781, 35271311]; CTR9 (BioGRID) [PMID 36736316]; CYCS (BioGRID) [PMID 33961781]; DCAF7 (BioGRID) [PMID 36736316]; DDRGK1 (BioGRID) [PMID 32807901]; DDX41 (IntAct/BioGRID) [PMID 25920683, 36736316]; DNAI2 (BioGRID) [PMID 33961781]; EEF1AKMT3 (BioGRID) [PMID 33961781]; EHHADH (BioGRID) [PMID 33961781]; EIF3B (BioGRID) [PMID 36736316]; EIF3C (BioGRID) [PMID 36736316]; EIF3CL (BioGRID) [PMID 36736316]; EIF3D (BioGRID) [PMID 36736316]; EIF3F (IntAct/BioGRID) [PMID 19245811, 36736316]; EIF3H (BioGRID) [PMID 36736316]; EIF3I (BioGRID) [PMID 36736316]; EIF3L (BioGRID) [PMID 36736316]; EPHX1 (BioGRID) [PMID 35831314]; ESF1 (BioGRID) [PMID 36736316].
CDK11B interacts with ESR1 (BioGRID) [PMID 19122208]; ESR2 (BioGRID) [PMID 29509190]; EZH1 (BioGRID) [PMID 33961781]; EZH2 (BioGRID) [PMID 27634302]; FBXO32 (BioGRID) [PMID 33462405]; FGF8 (IntAct/BioGRID) [PMID 28514442]; FKBP5 (BioGRID) [PMID 33961781, 35271311]; GATAD2A (BioGRID) [PMID 36736316]; GNL2 (BioGRID) [PMID 33961781]; GPATCH2 (BioGRID) [PMID 36736316]; GPATCH2L (BioGRID) [PMID 36736316]; GPATCH8 (BioGRID) [PMID 36736316]; H1-1 (BioGRID) [PMID 21078675]; H1-4 (IntAct/BioGRID) [PMID 28514442]; H3-3A (BioGRID) [PMID 36089195]; H3-3B (BioGRID) [PMID 36089195]; HDGFL2 (BioGRID) [PMID 35831314]; HEXIM2 (BioGRID) [PMID 36736316]; HIRIP3 (BioGRID) [PMID 36736316]; HNRNPCL2 (BioGRID) [PMID 33961781]; HNRNPH1 (BioGRID) [PMID 26760575]; HSP90AA1 (BioGRID) [PMID 15344906, 22939624, 35271311]; HSPA4 (BioGRID) [PMID 15344906]; HSPA8 (BioGRID) [PMID 15344906]; IFI16 (BioGRID) [PMID 31665637].
CDK11B interacts with IK (BioGRID) [PMID 35831314]; IRF2BP2 (BioGRID) [PMID 26593974]; JADE3 (BioGRID) [PMID 36736316]; JMJD6 (IntAct/BioGRID) [PMID 28514442, 33961781]; KAT7 (IntAct/BioGRID/HPRD) [PMID 15963510, 21988832, 36736316]; KMT2E (BioGRID) [PMID 26678539]; LARP7 (BioGRID) [PMID 29845934]; LINC02910 (BioGRID) [PMID 33961781]; LRRK2 (IntAct) [PMID 31046837]; LRRTM4 (BioGRID) [PMID 33961781]; MAGEB2 (BioGRID) [PMID 33961781]; MALL (BioGRID) [PMID 33961781]; MAPKAPK2 (BioGRID) [PMID 33961781]; MBD3 (BioGRID) [PMID 36736316]; MED1 (HPRD) [PMID 15175163]; MED11 (HPRD) [PMID 15175163]; MED12 (HPRD) [PMID 15175163]; MED13 (HPRD) [PMID 15175163]; MED14 (HPRD) [PMID 15175163]; MED15 (HPRD) [PMID 15175163]; MED16 (HPRD) [PMID 15175163]; MED17 (HPRD) [PMID 15175163]; MED18 (HPRD) [PMID 15175163]; MED19 (HPRD) [PMID 15175163]; MED20 (HPRD) [PMID 15175163].
CDK11B interacts with MED21 (HPRD) [PMID 15175163]; MED22 (HPRD) [PMID 15175163]; MED23 (HPRD) [PMID 15175163]; MED24 (HPRD) [PMID 15175163]; MED25 (HPRD) [PMID 15175163]; MED26 (HPRD) [PMID 15175163]; MED28 (HPRD) [PMID 15175163]; MED29 (HPRD) [PMID 15175163]; MED30 (HPRD) [PMID 15175163]; MED31 (HPRD) [PMID 15175163]; MED4 (HPRD) [PMID 15175163]; MED6 (HPRD) [PMID 15175163]; MED7 (HPRD) [PMID 15175163]; MED8 (HPRD) [PMID 15175163]; MED9 (HPRD) [PMID 15175163]; MEPCE (BioGRID) [PMID 17643375]; MFAP1 (BioGRID) [PMID 24981860]; MMGT1 (BioGRID) [PMID 27342126]; MRPS33 (BioGRID) [PMID 35831314]; MSN (BioGRID) [PMID 21988832]; MTA2 (BioGRID) [PMID 36736316]; MTA3 (BioGRID) [PMID 36736316]; MYC (BioGRID) [PMID 36424410]; NCBP3 (IntAct) [PMID 32960270]; NKAP (BioGRID) [PMID 35831314, 36736316].
CDK11B interacts with NLE1 (BioGRID) [PMID 37689310]; NMT2 (BioGRID) [PMID 36736316]; NOLC1 (BioGRID) [PMID 36736316]; NOP56 (BioGRID) [PMID 34079125]; NPAS1 (BioGRID) [PMID 33961781]; NR2C2 (BioGRID) [PMID 30463901]; NSRP1 (BioGRID) [PMID 24981860]; NTRK1 (BioGRID) [PMID 25921289]; NUCKS1 (BioGRID) [PMID 36736316]; NUP43 (BioGRID) [PMID 37689310]; PAF1 (BioGRID) [PMID 35831314]; PAK1 (IntAct/HPRD) [PMID 12624090, 16413544]; PCGF3 (BioGRID) [PMID 36736316]; PCGF5 (BioGRID) [PMID 36736316]; PDE4B (BioGRID) [PMID 34039624]; PEX2 (BioGRID) [PMID 36736316]; PIN1 (BioGRID) [PMID 16055720]; PLEKHG7 (BioGRID) [PMID 33961781]; PNISR (BioGRID) [PMID 35831314]; PNKP (BioGRID) [PMID 15385968]; POU2F1 (BioGRID) [PMID 21897860]; PSENEN (BioGRID) [PMID 33961781]; PYHIN1 (BioGRID) [PMID 28077445]; RAD18 (BioGRID) [PMID 31076518]; RAD50 (BioGRID) [PMID 36736316].
CDK11B interacts with RAF1 (BioGRID) [PMID 36244648]; RANBP9 (BioGRID) [PMID 14511641]; RAP1A (BioGRID) [PMID 22939629]; RARA (IntAct) [PMID 25303530]; RBBP4 (BioGRID) [PMID 36736316]; RBBP7 (BioGRID) [PMID 36736316]; RBM25 (BioGRID) [PMID 22939629]; RFXANK (BioGRID) [PMID 33961781]; RNF2 (BioGRID) [PMID 36736316]; RNPS1 (IntAct/BioGRID) [PMID 17353931]; RPL27 (BioGRID) [PMID 35831314]; RPS27A (BioGRID) [PMID 21988832]; RRP1B (IntAct) [PMID 20926688]; RSBN1 (IntAct/BioGRID) [PMID 28514442]; RTF1 (BioGRID) [PMID 35831314]; SAP30BP (BioGRID) [PMID 33961781, 35271311, 36736316]; SERBP1 (BioGRID) [PMID 28695742]; SF1 (IntAct) [PMID 26420826]; SIRT6 (BioGRID) [PMID 34244565]; SKIC8 (BioGRID) [PMID 36736316]; SNRNP40 (BioGRID) [PMID 37689310]; SNRNP70 (BioGRID) [PMID 29802200]; SPDEF (BioGRID) [PMID 33328586]; SRSF6 (BioGRID) [PMID 33961781]; SUPT16H (BioGRID) [PMID 36736316].
CDK11B interacts with TACC2 (HPRD) [PMID 15175163]; TCEA2 (HPRD) [PMID 11709559]; TGM2 (BioGRID) [PMID 26496610]; TH (HPRD) [PMID 14675149]; TMEM14B (BioGRID) [PMID 33961781]; TPPP (BioGRID) [PMID 21988832]; TPX2 (BioGRID) [PMID 33961781]; TRIM67 (BioGRID) [PMID 36215168]; TUBA8 (BioGRID) [PMID 33961781]; UBXN6 (BioGRID) [PMID 33961781]; UHRF2 (BioGRID) [PMID 27114453]; UQCR11 (BioGRID) [PMID 33961781]; URM1 (IntAct/HPRD) [PMID 16169070]; VDR (BioGRID) [PMID 19538938]; XRCC6 (BioGRID) [PMID 30585729]; YAF2 (BioGRID) [PMID 36736316]; YWHAB (BIND/BioGRID/HPRD) [PMID 15883043]; YWHAE (BIND/IntAct/BioGRID/HPRD) [PMID 15883043, 31980649]; YWHAG (BIND/BioGRID/HPRD) [PMID 15883043]; YWHAQ (BIND/BioGRID/HPRD) [PMID 15883043]; YWHAZ (BioGRID) [PMID 15883043]; ZBTB2 (BioGRID) [PMID 33301849]; ZC3H4 (BioGRID) [PMID 36736316]; ZNF221 (IntAct/BioGRID) [PMID 28514442]; ZRANB1 (BioGRID) [PMID 35944360].
CDK11B interacts with ZRANB2 (BioGRID) [PMID 35831314]; ZRSR2 (IntAct/BioGRID) [PMID 26186194, 28514442].
CDK11B is in a complex with CCNL1 (IntAct) [PMID 14681455]; CCNL2 (IntAct) [PMID 14681455]; DHX15 (CORUM) [PMID 11960984]; GAS8 (CORUM) [PMID 11960984]; MND1 (CORUM) [PMID 11960984]; PIN4 (CORUM) [PMID 11960984]; RBM28 (CORUM) [PMID 11960984]; RPL10 (CORUM) [PMID 11960984]; RPL10A (CORUM) [PMID 11960984]; RPS9 (CORUM) [PMID 11960984]; RSL1D1 (CORUM) [PMID 11960984]; TPX2 (CORUM) [PMID 11960984]; TUBA1B (CORUM) [PMID 11960984].